Organism: Schizosaccharomyces pombe
Source: Gene Ontology annotations
Aspect: biological process
Evidence codes: IMP mutant phenotype

Genes annotated directly (1):
- cdc2 (cyclin-dependent protein kinase Cdk1/Cdc2): involved in, IMP PMID:37128864

GO term: regulation of cellular response to glucose starvation
Any process that modulates the frequency, rate or extent of cellular response to glucose starvation.
Identifier: GO:1904547
Parent terms: is a regulation of response to nutrient levels; is a regulation of cellular response to stress
Regulates: regulates cellular response to glucose starvation
